Organism: Mus musculus
Source: miEAA, miRWalk GO mature

microRNAs (5):
- mmu-miR-301b-3p
- mmu-miR-7b-5p
- mmu-miR-19b-3p
- mmu-miR-9-5p
- mmu-miR-26a-5p

microRNA set: GO0045581 negative regulation of t cell differentiation
